Organism: Homo sapiens
Source: DISEASES (Jensen lab), knowledge channel; confidence from 1 to 5

Genes annotated directly (1):
- CDKL5 (cyclin dependent kinase like 5): confidence 5, MedlinePlus

Term: developmental and epileptic encephalopathy 2
A developmental and epileptic encephalopathy characterized by X-linked dominant inheritance of seizure onset in the first months of life, intellectual disability, and poor motor control that has material basis in mutation in the CDKL5 gene on chromosome Xp22.
Identifier: DOID:0080467
Synonyms: atypical Rett Syndrome, CDKL5-related; CDKL5-RELATED DISORDER; DEE2; early infantile epileptic encephalopathy 2; EIEE2; ISSX2
Parent terms: is a early infantile epileptic encephalopathy; is a X-linked dominant disease; is a developmental and epileptic encephalopathy; is a Rett syndrome
